pole bud
Drosophila melanogaster, FlyBase phenotype annotations (phenotypic class, or the anatomical structure affected)

Cytoplasmic bud that forms at the posterior pole of the embryo during cycle 9. Pole buds give rise to the pole cells.

Identifier: FBbt:00000091
Parent terms: is a cell component; part of syncytial blastoderm embryo

Genes whose perturbation gives this phenotype (4):
- AGO2 (Argonaute 2): AGO2<414> PMID:16024657
- dia (diaphanous): dia<5> (germline clone) PMID:10751177
- Fmr1 (Fragile X messenger ribonucleoprotein 1): Fmr1<3> PMID:16888325
- gcl (germ cell-less): gcl<rev390> PMID:12361572; gcl<rev390> (maternal effect) PMID:10545238
